Hyaluronan Metabolism R-HSA-2142845
Homo sapiens, Enrichr library Reactome 2022

Set type: genes taking part in a curated pathway
Resource: https://reactome.org/download-data

Genes (16):
- STAB2 (stabilin 2)
- CD44 (CD44 molecule (IN blood group))
- CHORDC1 (cysteine and histidine rich domain containing 1)
- HAS2 (hyaluronan synthase 2)
- HEXB (hexosaminidase subunit beta)
- ABCC5 (ATP binding cassette subfamily C member 5)
- HYAL2 (hyaluronidase 2)
- SLC9A1 (solute carrier family 9 member A1)
- CEMIP (cell migration inducing hyaluronidase 1)
- LYVE1 (lymphatic vessel endothelial hyaluronan receptor 1)
- HEXA (hexosaminidase subunit alpha)
- HYAL3 (hyaluronidase 3)
- SPAM1 (sperm adhesion molecule 1)
- HAS3 (hyaluronan synthase 3)
- HMMR (hyaluronan mediated motility receptor)
- GUSB (glucuronidase beta)
